Organism: Mus musculus
Source: Enrichr library MGI Mammalian Phenotype Level 4 2024
Set type: genes associated with a phenotype
Resource: http://www.informatics.jax.org/

Genes (21):
- Dcc (DCC netrin 1 receptor)
- Abcg5 (ATP binding cassette subfamily G member 5)
- Asxl1 (ASXL transcriptional regulator 1)
- C3 (complement component 3)
- Cebpe (CCAAT/enhancer binding protein epsilon)
- Cxcr4 (C-X-C motif chemokine receptor 4)
- Egr1 (early growth response 1)
- Ffar2 (free fatty acid receptor 2)
- Gfi1 (growth factor independent 1 transcription repressor)
- Itgam (integrin alpha M)
- Itgb2 (integrin beta 2)
- Lbr (lamin B receptor)
- Lyst (lysosomal trafficking regulator)
- Myh9 (myosin, heavy polypeptide 9, non-muscle)
- Pfdn1 (prefoldin 1)
- Rac2 (Rac family small GTPase 2)
- S100a9 (S100 calcium binding protein A9 (calgranulin B))
- Samd9l (sterile alpha motif domain containing 9-like)
- Smap1 (small ArfGAP 1)
- Stk24 (serine/threonine kinase 24)
- Tspan9 (tetraspanin 9)

Gene set: Abnormal Neutrophil Morphology MP:0005065
